RYR1-related myopathy
Homo sapiens, GenCC gene-disease validity submissions

Identifier: MONDO:0100150

Genes (1):
- RYR1 (ryanodine receptor 1): definitive (autosomal dominant, ClinGen) PMID:8220422 PMID:16357209; definitive (autosomal recessive, ClinGen) PMID:12112081 PMID:12719381; strong (autosomal recessive, PanelApp Australia) PMID:20301325; strong (autosomal dominant, PanelApp Australia) PMID:20301325
